Curated Gene Ontology annotations of one organism
Evidence codes: ISS sequence or structural similarity

clathrin-dependent endocytosis of virus by host cell (biological process, GO:0075512)
- env (Envelope glycoprotein gp160): involved in, ISS

fusion of virus membrane with host plasma membrane (biological process, GO:0019064)
- env: involved in, ISS

viral protein processing (biological process, GO:0019082)
- env: involved in, ISS

virion attachment to host cell (biological process, GO:0019062)
- env: involved in, ISS

host cell plasma membrane (cellular component, GO:0020002)
- gag (Gag polyprotein): located in, ISS
- env: located in, ISS

virion membrane (cellular component, GO:0055036)
- gag: located in, ISS

Organism: HIV-1 M:F2_MP255C
